microRNA set: purine ribonucleotide binding
Species: Mus musculus
Database: miEAA, miRPathDB GO Molecular function mature

microRNAs (2):
- mmu-miR-1948-3p
- mmu-miR-151-5p
